Organism: Homo sapiens
Source: Harmonizome dataset HPO Gene-Disease Associations
Set type: phenotype
Association: gene-phenotype associations by mapping disease genes to disease phenotypes
Measurement: association by data aggregation

Genes (56):
- ALX1 (ALX homeobox 1)
- ALX4 (ALX homeobox 4)
- ANKRD11 (ankyrin repeat domain 11)
- BCR (BCR activator of RhoGEF and GTPase)
- BMP4 (bone morphogenetic protein 4)
- CLP1 (cleavage factor polyribonucleotide kinase subunit 1)
- COL11A1 (collagen type XI alpha 1 chain)
- CPAP (centrosome assembly and centriole elongation protein)
- CRKL (CRK like proto-oncogene, adaptor protein)
- DHCR24 (24-dehydrocholesterol reductase)
- EDA (ectodysplasin A)
- EDN3 (endothelin 3)
- EDNRB (endothelin receptor type B)
- ESCO2 (establishment of sister chromatid cohesion N-acetyltransferase 2)
- FAM111A (FAM111 trypsin like peptidase A)
- FLNB (filamin B)
- FRAS1 (Fraser extracellular matrix complex subunit 1)
- FREM2 (FRAS1 related extracellular matrix 2)
- GHR (growth hormone receptor)
- GJA1 (gap junction protein alpha 1)
- GRIP1 (glutamate receptor interacting protein 1)
- HDAC4 (histone deacetylase 4)
- MAPK1 (mitogen-activated protein kinase 1)
- MGP (matrix Gla protein)
- MIPOL1 (mirror-image polydactyly 1)
- MITF (melanocyte inducing transcription factor)
- MYH3 (myosin heavy chain 3)
- NAA10 (N-alpha-acetyltransferase 10, NatA catalytic subunit)
- NOG (noggin)
- NSUN2 (NOP2/Sun RNA methyltransferase 2)
- OFD1 (OFD1 centriole and centriolar satellite protein)
- ORC4 (origin recognition complex subunit 4)
- OTX2 (orthodenticle homeobox 2)
- PAX3 (paired box 3)
- PCNT (pericentrin)
- PDE4D (phosphodiesterase 4D)
- PIK3R1 (phosphoinositide-3-kinase regulatory subunit 1)
- PLEC (plectin)
- PRKAR1A (protein kinase cAMP-dependent type I regulatory subunit alpha)
- PRRX1 (paired related homeobox 1)
- PTCH1 (patched 1)
- PTH1R (parathyroid hormone 1 receptor)
- RECQL4 (RecQ like helicase 4)
- RIPK4 (receptor interacting serine/threonine kinase 4)
- SCARF2 (scavenger receptor class F member 2)
- SIX3 (SIX homeobox 3)
- SIX6 (SIX homeobox 6)
- SOX10 (SRY-box transcription factor 10)
- SRCAP (Snf2 related CREBBP activator protein)
- TBX1 (T-box transcription factor 1)
- TGIF1 (TGFB induced factor homeobox 1)
- TP63 (tumor protein p63)
- TRPS1 (transcriptional repressor GATA binding 1)
- UBR1 (ubiquitin protein ligase E3 component n-recognin 1)
- USH1G (USH1 protein network component sans)
- WNT3 (Wnt family member 3)

Set: aplasia/hypoplasia involving the nose
Underdevelopment or absence of the nose or parts thereof. (Human Phenotype Ontology, HP_0009924)
Link: http://compbio.charite.de/hpoweb/showterm?id=HP:0009924
